# GOBP_GLYCOPROTEIN_METABOLIC_PROCESS

Organism: Mus musculus
Source: MSigDB 2026.2.Mm, GO biological process

glycoprotein metabolic process

Members (378):
B3galnt1, Manba, Ihh, St3gal5, Golga2, Ccdc134, Adamts12, Col2a1, B4galt4, Rpn1, Frey1, Cant1, Bace2, Gusb, Tmem258, Itm2c, Gcnt3, B3gat1, Alg8, C1galt1c1, Slc35g3, St6gal2, Slc4a10, Vangl2, Chst7,
Bmp2, Gns, Fut9, Porcn, Ddost, Dpy19l1, St6galnac5, Adamts17, Mesd, B3gnt6, Mgat5b, C1galt1, Dad1, Npc1, Sec1, Gorab, St6galnac2, Ugdh, Ep300, Edem1, Derl3, Aga, Gmppa, Galnt2, Ext1,
Fut8, B3galnt2, B3galt9, Fbxo6, Chst11, Jak3, B3gnt8, Dpm2, Dolpp1, Lipc, Arsb, Ago2, Prkcsh, Mgat4f, Slc35b2, Stt3a, Atp4b, Man1b1, Bpnt2, Hs6st1, Idua, Man1a, Galnt18, Galnt7, Phlda1,
Hgsnat, Mgat3, Adam10, Necab3, Vegfb, Slc39a13, Mgat4c, Mgat4e, Ost4, Hs6st3, Alg5, Ccl19, Cwh43, Tmem260, B3galt6, Cst3, Alg10, Hexa, Galnt4, Srd5a3, Hs6st2, Asgr2, Man2b2, Ptx3, B4galt7,
Cog3, Gal3st2, Col11a1, Alg13, Slc35c2, Hif1a, Tm9sf2, Fbxo27, Tmem59, Adamts4, Fut1, Btk, Galnt5, Soat1, Trak2, Mest, Hs3st2, Plod3, Mogs, Erp44, Necab1, B4galt1, Alg6, Colgalt1, Slc35d1,
Sgsh, Pawr, St6galnac4, Man1c1, Dsel, Gdpd5, Ppard, Ids, B4gat1, Serpina1b, Fktn, Dhdds, Il33, Alg14, Tusc3, Galnt15, Acot8, Hyal4, Mmp12, Pgm3, Tnip1, Hexb, St8sia2, Galnt12, Hs3st3a1,
Mgat4b, St6gal1, Ndst4, Pxylp1, Psen1, Trip11, Slc39a8, Ust, Slc10a7, Adamts7, Galnt17, Hyal1, 6430550D23Rik, B3gnt7, Galntl6, Dpagt1, Pofut2, Bmpr2, Alg1, St6galnac6, Naglu, Neu2, Pate6, Chst10, Tmem165,
Fut7, Galnt14, Gnptab, Fbxo44, Rab1a, Galnt11, Chpf2, Ndst2, Plcb1, Chpf, Gorasp1, Tet1, B3gat2, Tmtc4, Xylt2, Aatf, Extl1, B4galnt2, Ostc, Man2a2, Tmtc1, Large1, Alg3, Glb1, Il15,
St3gal1, Itm2a, Lep, Man1a2, Gpc1, Slc2a10, St3gal2, Gxylt2, B3gnt9, Acan, Pomk, Chst3, B3gnt5, Alg12, B3galt1, Hs2st1, Stt3b, Hs3st6, Chsy3, Neu4, Trex1, Bcl2, Atp7a, Krtcap2, Uggt1,
Apcs, Hs3st3b1, Itm2b, St3gal6, Xxylt1, Galnt9, Ramp1, Ccl21a, Dpm1, Chst9, Ngly1, Pmm1, Hs3st1, Pomt2, Tet3, St6galnac1, Gmppb, Large2, A4gnt, Tcf7l2, Gata1, Galnt13, Galnt1, St8sia5, St3gal4,
Chst5, Poglut3, Gxylt1, Aqp11, Poglut1, Mgat2, B3gnt2, Reck, Ndst3, St3gal3, Sulf2, Lmf1, Sulf1, Pomgnt1, B3galt5, Tmtc3, St8sia1, Extl3, Abca2, Chp1, Insr, Gcnt1, Pcsk6, Mgat1, Chst8,
Necab2, Oga, Galnt6, Rft1, Foxl1, Entpd5, Chst12, Pofut4, Mgat5, Dolk, Fut4, Nus1, Chst14, Mustn1, Arfgef1, Ext2, Rxylt1, Csgalnact1, Rpn2, Entpd6, Glce, Hpse, Ogt, Crppa, Abca7,
B3gnt4, Fkrp, B3galt4, Tmtc2, Nccrp1, Ncstn, Golph3, B3gat3, Ctnnb1, Edem3, Cmtm4, Csgalnact2, Edem2, Glt28d2, Fut2, Rab1b, Serpina1a, Ube2j1, B3gnt3, Tet2, Pomt1, Chst1, Alg11, Man2b1, Mgat4a,
Slc35d2, Uggt2, Engase, St8sia3, Alg2, Mgat4d, Cela1, Hs3st4, Ggta1, Poglut2, Alg9, Adamts20, Bmpr1b, Magt1, St8sia6, Fbxo17, St8sia4, Man2a1, Eogt, Pomgnt2, B3glct, Galnt3, Ganc, Galns, Dse,
Ganab, Gcnt2, Hs3st5, B3galt2, B4galt5, Igf1, Pmm2, Galnt10, Ndst1, Gal3st4, Pofut3, Cytl1, Xylt1, Cog7, St6galnac3, Hbegf, Chsy1, Angpt1, Acer2, Chst13, Dpm3, Fam20b, Ces2a, Galnt16, Pofut1,
Ctsl, Mfsd8, Fbxo2

Exact source: GO:0009100
